Organism: Mus musculus
Source: TFLink, small- and large-scale evidence (part 1 of 5)

Targets (16059):
1110004F10Rik, 1500011B03Rik, 1600014C23Rik, 1700001O22Rik, 1700003F12Rik, 1700008P02Rik, 1700009N14Rik, 1700010I14Rik, 1700013H16Rik, 1700018B08Rik, 1700019A02Rik, 1700020L13Rik, 1700020N01Rik, 1700025C18Rik, 1700028J19Rik, 1700028K03Rik, 1700029H14Rik, 1700056E22Rik, 1700064H15Rik, 1700067P10Rik, 1700069L16Rik, 1700109H08Rik, 1700113H08Rik, 1700123K08Rik, 1700128F08Rik,
1810009J06Rik, 1810010H24Rik, 1810024B03Rik, 1810049J17Rik, 1810062G17Rik, 1810065E05Rik, 2010109A12Rik, 2010315B03Rik, 2200002D01Rik, 2200002J24Rik, 2210016L21Rik, 2210418O10Rik, 2310003L06Rik, 2310009B15Rik, 2310022A10Rik, 2310033P09Rik, 2310057M21Rik, 2310061I04Rik, 2410002F23Rik, 2410137M14Rik, 2510039O18Rik, 2610008E11Rik, 2610021A01Rik, 2610042L04Rik, 2700049A03Rik,
2810021J22Rik, 2810408A11Rik, 3100002H09Rik, 3110001I22Rik, 3110070M22Rik, 3110082J24Rik, 3300002I08Rik, 3425401B19Rik, 3830408C21Rik, 4833439L19Rik, 4921504E06Rik, 4921508M14Rik, 4921513I03Rik, 4921517D22Rik, 4930402K13Rik, 4930404H24Rik, 4930408O17Rik, 4930442H23Rik, 4930444P10Rik, 4930447A16Rik, 4930447C04Rik, 4930455H04Rik, 4930503B20Rik, 4930503L19Rik, 4930507D05Rik,
4930518I15Rik, 4930519G04Rik, 4930519P11Rik, 4930522L14Rik, 4930523C07Rik, 4930524J08Rik, 4930544D05Rik, 4930544L04Rik, 4930553M12Rik, 4930555F03Rik, 4930558K02Rik, 4930579F01Rik, 4931422A03Rik, 4931429L15Rik, 4932414N04Rik, 4933406P04Rik, 4933407L21Rik, 4933408J17Rik, 4933409G03Rik, 4933414I15Rik, 4933415A04Rik, 4933424G06Rik, 4933427D06Rik, 4933427D14Rik, 4933427I04Rik,
4933428G20Rik, 4933430I17Rik, 5330417H12Rik, 5530401A14Rik, 5730522E02Rik, 5730596B20Rik, 6030452D12Rik, 6030498E09Rik, 6330409D20Rik, 6430548M08Rik, 6430550D23Rik, 6820408C15Rik, 8030441M13Rik, 8030474K03Rik, 9030612E09Rik, 9030624G23Rik, 9130008F23Rik, 9130213A22Rik, 9130230L23Rik, 9230106D20Rik, 9330159F19Rik, 9330182O14Rik, 9430015G10Rik, 9430097D07Rik, 9530002B09Rik,
9530068E07Rik, 9630041A04Rik, A130057D12Rik, A1cf, A230052G05Rik, A230072I06Rik, A2m, A330017A19Rik, A330070K13Rik, A3galt2, A4galt, A530016L24Rik, A530084C06Rik, A630001G21Rik, A630010A05Rik, A630076J17Rik, A630095N17Rik, A730015C16Rik, A730018C14Rik, A730049H05Rik, A730061H03Rik, A730071L15Rik, A830005F24Rik, A830031A19Rik, A930002H24Rik,
A930003A15Rik, A930004D18Rik, A930009A15Rik, A930033H14Rik, AA474408, AA986860, Aaas, Aacs, Aadac, Aadacl2fm2, Aadacl4fm5, Aadat, Aagab, Aak1, Aamdc, Aamp, Aanat, Aar2, Aard, Aars1, Aars2, Aarsd1, Aasdh, Aasdhppt, Aatf,
Aatk, Abat, Abca1, Abca14, Abca15, Abca17, Abca2, Abca3, Abca4, Abca5, Abca7, Abca8a, Abca8b, Abca9, Abcb10, Abcb1a, Abcb1b, Abcb4, Abcb5, Abcb6, Abcb7, Abcb8, Abcb9, Abcc1, Abcc10,
Abcc12, Abcc3, Abcc4, Abcc5, Abcc6, Abcc8, Abcc9, Abcd1, Abcd2, Abcd3, Abcd4, Abce1, Abcf1, Abcf2, Abcf3, Abcg1, Abcg2, Abcg4, Abcg5, Abcg8, Abhd10, Abhd11, Abhd12, Abhd12b, Abhd13,
Abhd14a, Abhd14b, Abhd15, Abhd16a, Abhd17a, Abhd17b, Abhd17c, Abhd18, Abhd2, Abhd3, Abhd4, Abhd5, Abhd6, Abhd8, Abi1, Abi2, Abi3, Abitram, Abl1, Abl2, Ablim1, Ablim2, Ablim3, Abo, Abr,
Abra, Abraxas1, Abraxas2, Abt1, Abtb1, Abtb2, Abtb3, Acaa1a, Acaa1b, Acaa2, Acaca, Acacb, Acad10, Acad11, Acad12, Acad8, Acad9, Acadl, Acadm, Acads, Acadsb, Acadvl, Acan, Acap1, Acap2,
Acap3, Acat1, Acat2, Acat3, Acbd3, Acbd4, Acbd5, Acbd6, Acbd7, Accs, Accsl, Acd, Ace, Acer2, Acer3, Ache, Acin1, Ackr3, Ackr4, Acly, Aco1, Aco2, Acot1, Acot11, Acot12,
Acot13, Acot3, Acot4, Acot5, Acot6, Acot7, Acot8, Acot9, Acox1, Acox2, Acox3, Acoxl, Acp1, Acp2, Acp3, Acp5, Acp6, Acp7, Acrbp, Acrv1, Acsbg1, Acsf2, Acsf3, Acsl1, Acsl3,
Acsl4, Acsl5, Acsl6, Acsm2, Acsm3, Acss1, Acss2, Acss3, Acta1, Acta2, Actb, Actc1, Actg1, Actg2, Actl10, Actl11, Actl6a, Actl6b, Actl7b, Actn1, Actn2, Actn3, Actn4, Actr10, Actr1a,
Actr1b, Actr2, Actr3, Actr3b, Actr5, Actr6, Actr8, Actrt3, Acvr1, Acvr1b, Acvr1c, Acvr2a, Acvr2b, Acvrl1, Acy1, Acy3, Acyp1, Acyp2, Ada, Adad1, Adad2, Adam10, Adam11, Adam12, Adam15,
Adam17, Adam18, Adam19, Adam22, Adam23, Adam26b, Adam29, Adam30, Adam32, Adam33, Adam5, Adam8, Adam9, Adamts1, Adamts10, Adamts12, Adamts14, Adamts15, Adamts16, Adamts17, Adamts18, Adamts19, Adamts2, Adamts20, Adamts3,
Adamts4, Adamts5, Adamts6, Adamts7, Adamts8, Adamts9, Adamtsl1, Adamtsl2, Adamtsl3, Adamtsl4, Adamtsl5, Adap1, Adap2, Adar, Adarb1, Adarb2, Adat1, Adat3, Adck1, Adck2, Adck5, Adcy1, Adcy10, Adcy2, Adcy3,
Adcy4, Adcy5, Adcy6, Adcy7, Adcy8, Adcy9, Adcyap1, Adcyap1r1, Add1, Add2, Add3, Adgb, Adgra1, Adgra2, Adgra3, Adgrb1, Adgrb2, Adgrb3, Adgre1, Adgre5, Adgrf3, Adgrg1, Adgrg2, Adgrg5, Adgrg6,
Adgrg7, Adgrl1, Adgrl2, Adgrl3, Adgrl4, Adgrv1, Adh5, Adh6b, Adh7, Adi1, Adipor1, Adipor2, Adk, Adm, Adm2, Adnp, Adnp2, Ado, Adora1, Adora2a, Adora2b, Adpgk, Adprh, Adprhl1, Adprm,
Adprs, Adra1a, Adra1b, Adra1d, Adra2b, Adra2c, Adrb1, Adrb2, Adrb3, Adrm1, Adsl, Adss1, Adss2, Adtrp, Aebp1, Aebp2, Aen, Afap1, Afap1l1, Afap1l2, Afdn, Aff1, Aff2, Aff4, Afg1l,
Afg2a, Afg3l1, Afg3l2, Afm, Afmid, Afp, Aftph, Aga, Agap1, Agap2, Agap3, Agbl1, Agbl2, Agbl3, Agbl4, Agbl5, Ager, Agfg1, Agfg2, Aggf1, Agk, Agl, Ago1, Ago2, Ago3,
Ago4, Agpat1, Agpat2, Agpat3, Agpat4, Agpat5, Agps, Agr2, Agr3, Agrn, Agrp, Agtpbp1, Agtr1b, Agtr2, Agtrap, Agxt, Ahctf1, Ahcyl1, Ahcyl2, Ahdc1, Ahi1, Ahnak, Ahnak2, Ahrr, Ahsa1,
Ahsa2, AI606181, AI854703, AI987944, Aicda, Aida, Aif1, Aif1l, Aifm1, Aifm2, Aifm3, Aig1, Aim2, Aimp1, Aimp2, Aip, Aipl1, Aire, Airim, Ajap1, Ajm1, Ajuba, Ak1, AK157302, Ak2,
Ak3, Ak4, Ak5, Ak6, Ak8, Ak9, Akain1, Akap1, Akap10, Akap11, Akap13, Akap17b, Akap5, Akap6, Akap7, Akap8, Akap8l, Akap9, Akip1, Akirin1, Akirin2, Akna, Aknad1, Akr1a1, Akr1b1,
Akr1b10, Akr1c19, Akr1cl, Akr1e1, Akr7a5, Akt1, Akt1s1, Akt2, Akt3, Aktip, Alad, Alas1, Alcam, Aldh16a1, Aldh18a1, Aldh1a1, Aldh1a2, Aldh1a3, Aldh1b1, Aldh1l1, Aldh1l2, Aldh2, Aldh3a1, Aldh3a2, Aldh3b1,
Aldh4a1, Aldh5a1, Aldh6a1, Aldh7a1, Aldh9a1, Aldoa, Aldoart2, Aldob, Aldoc, Alg1, Alg10, Alg11, Alg12, Alg14, Alg2, Alg3, Alg5, Alg6, Alg8, Alg9, Alk, Alkal1, Alkal2, Alkbh1, Alkbh2,
Alkbh3, Alkbh4, Alkbh5, Alkbh6, Alkbh7, Alkbh8, Alms1, Alox12, Alox12e, Alox15, Alox5, Alox5ap, Alox8, Aloxe3, Alpk1, Alpk2, Alpk3, Alpl, Alppl2, Als2, Als2cl, Alx1, Alx3, Alx4, Alyref,
Alyref2, Alyreffm1, Amacr, Ambn, Ambp, Ambra1, Amd1, Amdhd1, Amdhd2, Amer2, Amer3, Amfr, Amhr2, Amigo1, Amigo2, Amigo3, Ammecr1, Ammecr1l, Amn, Amn1, Amot, Amotl1, Amotl2, Ampd1, Ampd2,
Ampd3, Amph, Amt, Amy1, Amz1, Amz2, Anapc1, Anapc10, Anapc11, Anapc13, Anapc15, Anapc16, Anapc2, Anapc4, Anapc5, Anapc7, Ang, Angel1, Angel2, Angpt1, Angpt2, Angpt4, Angptl4, Angptl6, Angptl8,
Ank, Ank1, Ank2, Ank3, Ankar, Ankef1, Ankfn1, Ankfy1, Ankhd1, Ankib1, Ankk1, Ankle1, Ankle2, Ankmy1, Ankmy2, Ankra2, Ankrd10, Ankrd12, Ankrd13a, Ankrd13b, Ankrd13c, Ankrd13d, Ankrd16, Ankrd17, Ankrd2,
Ankrd24, Ankrd26, Ankrd27, Ankrd28, Ankrd29, Ankrd33, Ankrd33b, Ankrd34a, Ankrd34b, Ankrd34c, Ankrd35, Ankrd37, Ankrd39, Ankrd40, Ankrd40cl, Ankrd42, Ankrd44, Ankrd45, Ankrd46, Ankrd48, Ankrd50, Ankrd52, Ankrd53, Ankrd54, Ankrd55,
Ankrd6, Ankrd60, Ankrd63, Ankrd65, Ankrd66, Ankrd69, Ankrd7, Ankrd9, Anks1, Anks1b, Anks3, Anks6, Ankzf1, Anln, Ano1, Ano10, Ano2, Ano3, Ano4, Ano5, Ano6, Ano7, Ano8, Anp32a, Anp32b,
Anp32e, Anpep, Antkmt, Antxr1, Antxr2, Antxrl, Anxa1, Anxa10, Anxa11, Anxa2, Anxa2r2, Anxa3, Anxa4, Anxa5, Anxa6, Anxa7, Aoc1, Aopep, Aox4, Ap1ar, Ap1b1, Ap1g1, Ap1g2, Ap1m1, Ap1m2,
Ap1s1, Ap1s2, Ap1s3, Ap2a1, Ap2a2, Ap2b1, Ap2m1, Ap2s1, Ap3b1, Ap3b2, Ap3d1, Ap3m1, Ap3m2, Ap3s1, Ap3s2, Ap4b1, Ap4e1, Ap4m1, Ap4s1, Ap5b1, Ap5m1, Ap5s1, Ap5z1, Apaf1, Apba1,
Apba2, Apba3, Apbb1, Apbb1ip, Apbb2, Apbb3, Apc, Apc2, Apcdd1, Apeh, Apela, Apex1, Apex2, Aph1a, Aph1b, Aph1c, Api5, Apip, Aplf, Apln, Aplnr, Aplp1, Aplp2, Apmap, Apoa5,
Apob, Apobec3, Apobr, Apoc1, Apod, Apoe, Apof, Apoh, Apol6, Apol7a, Apold1, Apoo, App, Appbp2, Appl1, Appl2, Aprt, Aptx, Aqp1, Aqp11, Aqp2, Aqp3, Aqp5, Aqp6, Aqp7,
Aqp8, Aqp9, Aqr, Ar, Araf, Arap1, Arap2, Arap3, Arb2a, Arc, Areg, Arel1, Arf1, Arf2, Arf3, Arf4, Arf5, Arf6, Arfgap1, Arfgap2, Arfgap3, Arfgef1, Arfgef2, Arfgef3, Arfip1,
Arfip2, Arfrp1, Arg1, Arg2, Arglu1, Arhgap1, Arhgap10, Arhgap11a, Arhgap12, Arhgap17, Arhgap18, Arhgap19, Arhgap20, Arhgap21, Arhgap22, Arhgap23, Arhgap24, Arhgap25, Arhgap26, Arhgap27, Arhgap28, Arhgap29, Arhgap30, Arhgap31, Arhgap32,
Arhgap33, Arhgap35, Arhgap36, Arhgap39, Arhgap4, Arhgap40, Arhgap42, Arhgap44, Arhgap45, Arhgap6, Arhgap8, Arhgap9, Arhgdia, Arhgdib, Arhgdig, Arhgef1, Arhgef10, Arhgef10l, Arhgef11, Arhgef12, Arhgef15, Arhgef16, Arhgef17, Arhgef18, Arhgef19,
Arhgef2, Arhgef25, Arhgef26, Arhgef28, Arhgef33, Arhgef37, Arhgef38, Arhgef39, Arhgef4, Arhgef40, Arhgef5, Arhgef6, Arhgef7, Arhgef9, Arid1a, Arid1b, Arid2, Arid3a, Arid3b, Arid3c, Arid4a, Arid4b, Arid5a, Arid5b, Arih1,
Arih2, Ark2c, Ark2n, Arl1, Arl10, Arl13b, Arl14, Arl14ep, Arl15, Arl16, Arl2, Arl2bp, Arl3, Arl4a, Arl4c, Arl4d, Arl5a, Arl5b, Arl5c, Arl6, Arl6ip1, Arl6ip4, Arl6ip5, Arl6ip6, Arl8a,
Arl8b, Arl9, Armc1, Armc10, Armc2, Armc3, Armc5, Armc6, Armc7, Armc8, Armc9, Armcx1, Armcx2, Armcx3, Armcx4, Armcx5, Armcx6, Armh1, Armh3, Armh4, Arnt, Arnt2, Arpc1a, Arpc1b, Arpc2,
Arpc3, Arpc4, Arpc5, Arpc5l, Arpin, Arpp19, Arpp21, Arrb1, Arrb2, Arrdc1, Arrdc2, Arrdc3, Arrdc4, Arrdc5, Arsa, Arsb, Arsg, Arsi, Arsj, Arsk, Art3, Art4, Art5, Artn, Arv1,
Arvcf, Arx, As3mt, Asah1, Asah2, Asap1, Asap2, Asap3, Asb1, Asb10, Asb12, Asb13, Asb14, Asb15, Asb17, Asb2, Asb3, Asb4, Asb6, Asb7, Asb8, Ascc1, Ascc3, Ascl1, Ascl2,
Ascl4, Ascl5, Asf1a, Asf1b, Asgr1, Asgr2, Ash1l, Ash2l, Asic1, Asic2, Asic3, Asic4, Asic5, Asl, Asns, Asnsd1, Aspa, Aspdh, Aspg, Asph, Asphd1, Asphd2, Aspm, Aspn, Aspscr1,
Asrgl1, Ass1, Aste1, Astl, Astn1, Astn2, Asxl1, Asxl2, Asxl3, Asz1, Atad1, Atad2, Atad2b, Atad3a, Atad5, Atat1, Atcay, Ate1, Atf1, Atf2, Atf3, Atf4, Atf5, Atf6, Atf6b,
Atf7, Atf7ip, Atf7ip2, Atg10, Atg101, Atg12, Atg13, Atg14, Atg16l1, Atg16l2, Atg2a, Atg2b, Atg3, Atg4b, Atg4c, Atg4d, Atg5, Atg7, Atg9a, Atg9b, Atic, Atl1, Atl2, Atl3, Atm,
Atmin, Atn1, Atoh1, Atoh7, Atoh8, Atosa, Atosb, Atp10a, Atp10d, Atp11a, Atp11b, Atp11c, Atp12a, Atp13a1, Atp13a2, Atp13a3, Atp13a4, Atp1a1, Atp1a3, Atp1a4, Atp1b1, Atp1b2, Atp1b3, Atp1b4, Atp23,
Atp2a2, Atp2a3, Atp2b1, Atp2b2, Atp2b3, Atp2b4, Atp2c1, Atp2c2, Atp4a, Atp5f1a, Atp5f1b, Atp5f1c, Atp5f1d, Atp5f1e, Atp5if1, Atp5mc1, Atp5mc2, Atp5mc3, Atp5me, Atp5mf, Atp5mg, Atp5mj, Atp5mk, Atp5pb, Atp5pd,
Atp5pf, Atp5po, Atp6ap1, Atp6ap2, Atp6v0a1, Atp6v0a2, Atp6v0a4, Atp6v0b, Atp6v0c, Atp6v0d1, Atp6v0d2, Atp6v0e, Atp6v0e2, Atp6v1a, Atp6v1b1, Atp6v1b2, Atp6v1c1, Atp6v1c2, Atp6v1d, Atp6v1e1, Atp6v1e2, Atp6v1f, Atp6v1g2, Atp6v1h, Atp7a,
Atp7b, Atp8a1, Atp8a2, Atp8b1, Atp8b2, Atp8b3, Atp8b5, Atp9a, Atp9b, Atpaf1, Atpaf2, Atpsckmt, Atr, Atraid, Atrip, Atrn, Atrnl1, Atrx, Atxn1, Atxn10, Atxn1l, Atxn2, Atxn2l, Atxn3, Atxn7,
Atxn7l1, Atxn7l2, Atxn7l3, Atxn7l3b, AU015836, AU040320, AU041133, Auh, Aup1, Aurka, Aurkaip1, Aurkb, Auts2, Aven, Avl9, Avp, Avpi1, Avpr1a, Avpr1b, AW146154, AW551984, AW554918, Axdnd1, Axin1, Axin2,
Axl, AY074887, AY358078, AY761185, Azi2, Azin1, Azin2, B230217C12Rik, B230307C23Rik, B2m, B3galnt1, B3galnt2, B3galt1, B3galt4, B3galt5, B3galt6, B3gat1, B3gat2, B3gat3, B3glct, B3gnt2, B3gnt3, B3gnt4, B3gnt5, B3gnt6,
B3gnt7, B3gnt9, B430218F22Rik, B430305J03Rik, B4galnt1, B4galnt2, B4galnt3, B4galnt4, B4galt1, B4galt2, B4galt3, B4galt4, B4galt5, B4galt6, B4galt7, B4gat1, B630019K06Rik, B930094E09Rik, B9d1, B9d2, Baalc, Babam1, Babam2, Bacc1, Bace1,
Bace2, Bach1, Bach2, Bad, Bag1, Bag2, Bag3, Bag4, Bag5, Bag6, Bahcc1, Bahd1, Baiap2, Baiap2l1, Baiap2l2, Baiap3, Bak1, Bambi, Banf1, Banf2, Bank1, Banp, Bap1, Bard1, Barhl1,
Barhl2, Barx1, Barx2, Basp1, Batf, Batf2, Batf3, Baz1a, Baz1b, Baz2a, Baz2b, BB014433, Bbc3, Bbip1, Bbof1, Bbs1, Bbs10, Bbs12, Bbs2, Bbs4, Bbs5, Bbs7, Bbs9, Bbx, BC016579,
BC024139, BC025920, BC029722, BC030500, BC034090, BC035947, BC048507, BC049762, BC051019, BC051142, BC051665, BC053393, BC106179, Bcam, Bcan, Bcap29, Bcar1, Bcar3, Bcas1, Bcas2, Bcas3, Bcat1, Bcat2, Bccip, Bcdin3d,
Bche, Bckdha, Bckdk, Bcl10, Bcl11a, Bcl11b, Bcl2, Bcl2l1, Bcl2l10, Bcl2l11, Bcl2l12, Bcl2l13, Bcl2l14, Bcl2l15, Bcl2l2, Bcl3, Bcl6, Bcl6b, Bcl7a, Bcl7b, Bcl7c, Bcl9, Bcl9l, Bclaf1, Bclaf3,
Bco1, Bcor, Bcorl1, Bcr, Bcs1l, Bdh1, Bdh2, Bdkrb1, Bdkrb2, Bdnf, Bdp1, Bean1, Becn1, Becn2, Begain, Bend3, Bend4, Bend5, Bend6, Bend7, Best1, Bet1, Bet1l, Bfar, Bfsp1,
Bglap3, Bgn, Bhlha15, Bhlha9, Bhlhb9, Bhlhe22, Bhlhe23, Bhlhe40, Bhlhe41, Bhmt, Bhmt2, Bicc1, Bicd1, Bicd2, Bicdl1, Bicdl2, Bid, Bik, Bin1, Bin2, Bin3, Birc2, Birc3, Birc5, Birc6,
Birc7, Bivm, Blcap, Blm, Blmh, Bloc1s1, Bloc1s2, Bloc1s3, Bloc1s4, Bloc1s5, Bloc1s6, Bltp1, Bltp3a, Bltp3b, Blvra, Blvrb, Blzf1, Bmal1, Bmal2, Bmerb1, Bmf, Bmi1, Bmp1, Bmp2, Bmp2k,
Bmp3, Bmp4, Bmp5, Bmp6, Bmp7, Bmp8a, Bmp8b, Bmper, Bmpr1a, Bmpr1b, Bmpr2, Bms1, Bmyc, Bnc1, Bnc2, Bnip1, Bnip2, Bnip3, Bnip3l, Bnipl, Boc, Bod1, Bod1l, Bok, Bola1,
Bola2, Bola3, Boll, Bop1, Bora, Borcs5, Borcs6, Borcs7, Borcs8, Bpgm, Bphl, Bpi, Bpifb1, Bpifb2, Bpifb4, Bpifb5, Bpnt1, Bpnt2, Bptf, Braf, Brap, Brat1, Brca1, Brca2, Brcc3,
Brd1, Brd10, Brd2, Brd3, Brd4, Brd7, Brd8, Brd9, Brdt, Brf1, Brf2, Bri3, Bri3bp, Brinp1, Brinp2, Brinp3, Brip1, Brix1, Brk1, Brme1, Brms1, Brms1l, Brox, Brpf1, Brpf3,
Brsk1, Brsk2, Brwd1, Brwd3, Bscl2, Bsdc1, Bsg, Bsn, Bsnd, Bspry, Bst1, Bst2, Bsx, Btaf1, Btbd1, Btbd10, Btbd16, Btbd17, Btbd18, Btbd19, Btbd2, Btbd3, Btbd6, Btbd7, Btbd8,
Btbd9, Btc, Btd, Btf3, Btf3l4, Btg1, Btg2, Btg3, Btla, Btn1a1, Btn2a2, Btnl10, Btnl2, Btnl6, Btnl9, Btrc, Bub1, Bub1b, Bub3, Bud13, Bud23, Bud31, Bzw1, Bzw2, C130050O18Rik,
C1d, C1galt1, C1galt1c1, C1qa, C1qb, C1qbp, C1qc, C1ql1, C1ql2, C1ql3, C1ql4, C1qtnf1, C1qtnf2, C1qtnf3, C1qtnf4, C1qtnf6, C1qtnf7, C1ra, C1rb, C1rl, C2, C2cd2, C2cd2l, C2cd3, C2cd4a,
C2cd4b, C2cd4c, C2cd4d, C2cd5, C3, C4b, C4bp, C5ar2, C730034F03Rik, C8a, C8b, C8g, Ca10, Ca11, Ca12, Ca13, Ca14, Ca15, Ca2, Ca3, Ca4, Ca5a, Ca5b, Ca6, Ca7,
Ca8, Ca9, Caap1, Cab39, Cab39l, Cabcoco1, Cabin1, Cables1, Cables2, Cabp1, Cabp2, Cabp7, Cabyr, Cacfd1, Cachd1, Cacna1a, Cacna1b, Cacna1c, Cacna1d, Cacna1e, Cacna1g, Cacna1h, Cacna1i, Cacna1s, Cacna2d1,
Cacna2d2, Cacna2d3, Cacna2d4, Cacnb1, Cacnb2, Cacnb3, Cacnb4, Cacng1, Cacng2, Cacng3, Cacng4, Cacng5, Cacng6, Cacng7, Cacng8, Cactin, Cacul1, Cacybp, Cad, Cadm1, Cadm2, Cadm3, Cadm4, Cadps, Cadps2,
Cage1, Calb1, Calb2, Calca, Calcb, Calcoco1, Calcoco2, Calcr, Calcrl, Cald1, Calhm2, Calhm3, Calhm4, Calhm5, Calhm6, Calm1, Calm2, Calm3, Caln1, Calr, Calr3, Calu, Caly, Camk1, Camk1d,
Camk2a, Camk2b, Camk2d, Camk2g, Camk2n1, Camk2n2, Camk4, Camkk1, Camkk2, Camkmt, Camkv, Caml, Camsap1, Camsap2, Camsap3, Camta1, Camta2, Cand1, Cant1, Canx, Cap1, Cap2, Capn1, Capn10, Capn12,
Capn15, Capn2, Capn3, Capn5, Capn7, Capn9, Capns1, Capns2, Caprin1, Caprin2, Caps2, Capstert, Capza1, Capza2, Capzb, Card10, Card11, Card14, Card19, Card6, Card9, Carf, Carhsp1, Carinh, Carm1,
Carmil1, Carmil2, Carmil3, Carnmt1, Carns1, Cars1, Cars2, Cartpt, Casc3, Casd1, Cask, Caskin1, Caskin2, Casp16, Casp2, Casp3, Casp6, Casp7, Casp8, Casp8ap2, Casp9, Casq1, Casq2, Casr, Cast,
Castor1, Castor2, Casz1, Cat, Catsper2, Catsper3, Catsper4, Catsperd, Catspere2, Catsperg1, Catsperz, Cav1, Cav2, Cavin1, Cavin3, Cbarp, Cbfa2t2, Cbfa2t3, Cbfb, Cbl, Cblb, Cblc, Cbll1, Cbln1, Cbln2,
Cbln3, Cbln4, Cbr1, Cbr1b, Cbr2, Cbr3, Cbr4, Cbs, Cbx1, Cbx2, Cbx4, Cbx5, Cbx6, Cbx7, Cbx8, Cby1, Cc2d1a, Cc2d1b, Cc2d2a, Ccar1, Ccar2, Ccbe1, Ccdc102a, Ccdc106, Ccdc107,
Ccdc112, Ccdc116, Ccdc117, Ccdc12, Ccdc120, Ccdc121, Ccdc122, Ccdc124, Ccdc125, Ccdc126, Ccdc127, Ccdc13, Ccdc134, Ccdc136, Ccdc137, Ccdc138, Ccdc14, Ccdc141, Ccdc146, Ccdc148, Ccdc149, Ccdc15, Ccdc150, Ccdc157, Ccdc158,
Ccdc159, Ccdc162, Ccdc163, Ccdc166, Ccdc167, Ccdc169, Ccdc17, Ccdc170, Ccdc171, Ccdc172, Ccdc174, Ccdc175, Ccdc177, Ccdc18, Ccdc180, Ccdc181, Ccdc182, Ccdc183, Ccdc184, Ccdc185, Ccdc186, Ccdc190, Ccdc191, Ccdc192, Ccdc200,
Ccdc24, Ccdc25, Ccdc27, Ccdc28a, Ccdc28b, Ccdc3, Ccdc30, Ccdc33, Ccdc34, Ccdc38, Ccdc40, Ccdc42, Ccdc43, Ccdc47, Ccdc50, Ccdc57, Ccdc59, Ccdc6, Ccdc60, Ccdc61, Ccdc62, Ccdc63, Ccdc66, Ccdc68, Ccdc69,
Ccdc71, Ccdc71l, Ccdc73, Ccdc74a, Ccdc77, Ccdc78, Ccdc7a, Ccdc7b, Ccdc8, Ccdc80, Ccdc81, Ccdc83, Ccdc85a, Ccdc85b, Ccdc85c, Ccdc86, Ccdc87, Ccdc88a, Ccdc88b, Ccdc88c, Ccdc9, Ccdc90b, Ccdc91, Ccdc92, Ccdc92b,
Ccdc93, Ccdc9b, Ccer1, Ccer2, Cchcr1, Ccin, Cck, Cckar, Cckbr, Ccl1, Ccl11, Ccl12, Ccl2, Ccl20, Ccl22, Ccl25, Ccl5, Ccl9, Ccm2, Ccm2l, Ccn1, Ccn2, Ccn3, Ccn4, Ccn5,
Ccn6, Ccna1, Ccna2, Ccnb1, Ccnb2, Ccnc, Ccnd1, Ccnd2, Ccnd3, Ccndbp1, Ccne1, Ccne2, Ccnf, Ccng1, Ccng2, Ccnh, Ccni, Ccnj, Ccnjl, Ccnk, Ccnl1, Ccnl2, Ccno, Ccnq, Ccnt1,
Ccnt2, Ccny, Ccnyl1, Ccp110, Ccpg1, Ccr10, Ccr4, Ccr6, Ccr7, Ccr9, Ccs, Ccsap, Ccser1, Ccser2, Cct3, Cct4, Cct5, Cct6b, Cct7, Cct8, Cct8l1, Ccz1, Cd101, Cd109, Cd14,
Cd151, Cd160, Cd164, Cd164l2, Cd180, Cd1d1, Cd1d2, Cd2, Cd200, Cd200r1, Cd209f, Cd209g, Cd22, Cd226, Cd244a, Cd247, Cd248, Cd24a, Cd27, Cd274, Cd276, Cd28, Cd2ap, Cd2bp2, Cd300a,
Cd300e, Cd300lf, Cd300lg, Cd302, Cd320, Cd34, Cd37, Cd3e, Cd3g, Cd4, Cd40, Cd44, Cd46, Cd47, Cd5, Cd55, Cd55b, Cd59b, Cd6, Cd63, Cd68, Cd7, Cd70, Cd72, Cd74,
Cd79a, Cd79b, Cd81, Cd82, Cd83, Cd86, Cd8a, Cd9, Cd99l2, Cda, Cdadc1, Cdan1, Cdc123, Cdc14a, Cdc14b, Cdc16, Cdc20, Cdc20b, Cdc23, Cdc25a, Cdc25b, Cdc25c, Cdc26, Cdc27, Cdc34,
Cdc34b, Cdc37, Cdc37l1, Cdc40, Cdc42, Cdc42bpa, Cdc42bpb, Cdc42bpg, Cdc42ep1, Cdc42ep2, Cdc42ep3, Cdc42ep4, Cdc42ep5, Cdc42se1, Cdc42se2, Cdc45, Cdc50a, Cdc50b, Cdc5l, Cdc6, Cdc7, Cdc73, Cdca2, Cdca3, Cdca4,
Cdca5, Cdca7, Cdca7l, Cdca8, Cdcp1, Cdcp2, Cdh1, Cdh10, Cdh11, Cdh12, Cdh13, Cdh15, Cdh16, Cdh18, Cdh2, Cdh20, Cdh22, Cdh23, Cdh24, Cdh26, Cdh3, Cdh4, Cdh5, Cdh6, Cdh7,
Cdh8, Cdhr1, Cdhr2, Cdhr3, Cdhr4, Cdhr5, Cdin1, Cdip1, Cdipt, Cdiptos, Cdk1, Cdk11b, Cdk12, Cdk13, Cdk14, Cdk15, Cdk16, Cdk17, Cdk18, Cdk19, Cdk2, Cdk20, Cdk2ap1, Cdk2ap2, Cdk4,
Cdk5, Cdk5r1, Cdk5r2, Cdk5rap1, Cdk5rap2, Cdk5rap3, Cdk6, Cdk7, Cdk8, Cdk9, Cdkal1, Cdkl1, Cdkl2, Cdkl3, Cdkl4, Cdkl5, Cdkn1a, Cdkn1b, Cdkn1c, Cdkn2a, Cdkn2aip, Cdkn2b, Cdkn2c, Cdkn2d, Cdkn3,
Cdnf, Cdo1, Cdon, Cdpf1, Cdr2, Cdr2l, Cds1, Cds2, Cdsn, Cdt1, Cdv3, Cdx1, Cdx2, Cdx4, Cdyl, Cdyl2, Ceacam16, Ceacam18, Ceacam19, Cebpa, Cebpb, Cebpd, Cebpg, Cebpz, Cebpzos,
Cecr2, Cel, Cela1, Celf1, Celf2, Celf3, Celf4, Celf5, Celf6, Celsr1, Celsr2, Celsr3, Cemip, Cemip2, Cenatac, Cend1, Cenpa, Cenpb, Cenpc1, Cenpe, Cenpf, Cenph, Cenpi, Cenpk, Cenpl,
Cenpm, Cenpn, Cenpo, Cenpp, Cenpq, Cenps, Cenpt, Cenpu, Cenpv, Cenpw, Cenpx, Cep104, Cep112, Cep120, Cep126, Cep128, Cep131, Cep135, Cep152, Cep162, Cep164, Cep170, Cep170b, Cep19, Cep192,
Cep20, Cep250, Cep290, Cep295, Cep295nl, Cep350, Cep41, Cep43, Cep44, Cep55, Cep57, Cep57l1, Cep63, Cep68, Cep70, Cep76, Cep78, Cep83, Cep85, Cep85l, Cep89, Cep95, Cep97, Cept1, Cer1,
Cercam, Cerk, Cerkl, Cers1, Cers2, Cers3, Cers4, Cers5, Cers6, Cert1, Ces1a, Ces1d, Ces1f, Ces1h, Ces2b, Ces2f, Ces2h, Ces3b, Cetn1, Cetn2, Cetn3, Cetn4, Cfap100, Cfap119, Cfap126,
Cfap144, Cfap157, Cfap184, Cfap20, Cfap206, Cfap20dc, Cfap210, Cfap221, Cfap251, Cfap298, Cfap299, Cfap300, Cfap36, Cfap410, Cfap44, Cfap45, Cfap46, Cfap47, Cfap52, Cfap53, Cfap54, Cfap57, Cfap58, Cfap61, Cfap65,
Cfap69, Cfap70, Cfap74, Cfap77, Cfap91, Cfap97, Cfap97d1, Cfb, Cfh, Cfhr1, Cfl1, Cfl2, Cflar, Cfp, Cftr, Cga, Cgas, Cggbp1, Cgn, Cgnl1, Cgref1, Cgrrf1, Ch25h, Chac1, Chac2,
Chad, Chadl, Chaf1a, Chaf1b, Champ1, Chat, Chchd1, Chchd2, Chchd2l2, Chchd3, Chchd4, Chchd5, Chchd6, Chchd7, Chd1, Chd1l, Chd2, Chd3, Chd4, Chd5, Chd6, Chd7, Chd8, Chd9, Chdh,
Chek1, Chek2, Cherp, Chfr, Chga, Chgb, Chi3l1, Chia1, Chic1, Chic2, Chid1, Chil4, Chit1, Chka, Chkb, Chl1, Chml, Chmp1a, Chmp1b2, Chmp2a, Chmp2b, Chmp3, Chmp4b, Chmp4c, Chmp5,
Chmp6, Chmp7, Chn1, Chn2, Chodl, Chordc1, Chp1, Chp2, Chpf, Chpf2, Chpt1, Chrac1, Chrd, Chrdl1, Chrdl2, Chrm1, Chrm2, Chrm3, Chrm4, Chrna1, Chrna3, Chrna4, Chrna5, Chrna6, Chrna7,
Chrna9, Chrnb1, Chrnb2, Chrnb3, Chrnb4, Chrnd, Chrne, Chrng, Chst1, Chst10, Chst11, Chst12, Chst13, Chst14, Chst15, Chst2, Chst3, Chst4, Chst5, Chst7, Chst8, Chst9, Chsy1, Chsy3, Chtf18,
Chtf8, Chtop, Chuk, Churc1, Ciao1, Ciao2a, Ciao2b, Ciao3, Ciapin1, Ciart, Cib1, Cib2, Cib3, Cib4, Cibar1, Cibar2, Cic, Cidea, Cideb, Ciita, Cilk1, Cilp, Cilp2, Cimap1a, Cimap1b,
Cimap1c, Cimap1d, Cimap2, Cimap3, Cimip2a, Cimip2b, Cimip2c, Cimip3, Cimip5, Cinp, Cip2a, Cipc, Cirbp, Cirsr, Cisd1, Cisd2, Cisd3, Cish, Cit, Cited1, Cited2, Cited4, Ciz1, CK137956, Ckap2,
Ckap2l, Ckap4, Ckap5, Ckb, Cklf, Ckm, Ckmt1, Cks1b, Cks2, Clasp1, Clasrp, Clba1, Clca1, Clca3a1, Clca3a2, Clca3b, Clcc1, Clcf1, Clcn2, Clcn3, Clcn4, Clcn5, Clcn6, Clcn7, Clcnka,
Clcnkb, Cldn1, Cldn10, Cldn11, Cldn12, Cldn14, Cldn15, Cldn18, Cldn22, Cldn23, Cldn3, Cldn34b3, Cldn5, Cldn6, Cldn7, Cldn8, Cldn9, Cldnd1, Clec10a, Clec11a, Clec12a, Clec12b, Clec14a, Clec16a, Clec18a,
Clec1a, Clec2d, Clec2l, Clec4e, Clec4f, Clec4g, Clec4n, Clec7a, Clgn, Clhc1, Clic1, Clic3, Clic4, Clic5, Clic6, Clint1, Clip1, Clip2, Clip4, Clk1, Clk2, Clk3, Clk4, Clmn, Clmp,
Cln3, Cln5, Cln6, Cln8, Clns1a, Clock, Clp1, Clpb, Clpp, Clpsl2, Clptm1, Clptm1l, Clpx, Clrn1, Clrn2, Clspn, Clstn1, Clstn2, Clstn3, Clta, Cltb, Cltc, Clu, Cluh, Clvs1,
Clvs2, Clxn, Clybl, Cmas, Cmbl, Cmc1, Cmc2, Cmc4, Cmip, Cmklr1, Cmpk1, Cmpk2, Cmss1, Cmtm1, Cmtm2a, Cmtm2b, Cmtm3, Cmtm4, Cmtm5, Cmtm6, Cmtm7, Cmtm8, Cmtr1, Cmtr2, CN725425,
Cnbd2, Cnbp, Cndp2, Cnep1r1, Cnfn, Cnga1, Cnga3, Cngb1, Cngb3, Cnih1, Cnih2, Cnih3, Cnih4, Cnksr1, Cnksr2, Cnksr3, Cnmd, Cnn1, Cnn2, Cnn3, Cnnm1, Cnnm2, Cnnm3, Cnnm4, Cnot1,
Cnot10, Cnot11, Cnot12, Cnot2, Cnot3, Cnot4, Cnot6, Cnot6l, Cnot7, Cnot8, Cnot9, Cnp, Cnppd1, Cnpy1, Cnpy2, Cnpy3, Cnpy4, Cnr1, Cnrip1, Cnst, Cntd1, Cntfr, Cntln, Cntn1, Cntn2,
Cntn3, Cntn4, Cntn5, Cntn6, Cntnap1, Cntnap2, Cntnap3, Cntnap4, Cntnap5a, Cntnap5b, Cntnap5c, Cntrl, Cntrob, Coa3, Coa4, Coa5, Coa7, Coa8, Coasy, Cobl, Cobll1, Coch, Cog1, Cog2, Cog3,
Cog4, Cog5, Cog6, Cog7, Cog8, Coil, Col11a1, Col11a2, Col12a1, Col13a1, Col14a1, Col15a1, Col16a1, Col18a1, Col19a1, Col1a1, Col1a2, Col20a1, Col23a1, Col24a1, Col25a1, Col26a1, Col27a1, Col28a1, Col2a1,
Col3a1, Col4a1, Col4a2, Col4a3, Col4a4, Col4a5, Col4a6, Col5a1, Col5a3, Col6a1, Col6a2, Col6a4, Col6a6, Col7a1, Col8a1, Col8a2, Col9a1, Col9a2, Col9a3, Colec12, Colgalt1, Colgalt2, Colq, Commd1, Commd10,
Commd1b, Commd2, Commd3, Commd4, Commd5, Commd6, Commd7, Commd9, Comp, Comt, Comtd1, Cop1, Copa, Copb1, Copb2, Cope, Copg1, Copg2, Coprs, Cops2, Cops3, Cops4, Cops5, Cops6, Cops7a,
Cops7b, Cops8, Cops9, Copz1, Copz2, Coq10b, Coq2, Coq3, Coq4, Coq5, Coq6, Coq7, Coq8a, Coq8b, Coq9, Corin, Coro1a, Coro1b, Coro1c, Coro2a, Coro2b, Coro6, Coro7, Cort, Cotl1,
Cox10, Cox11, Cox14, Cox15, Cox16, Cox17, Cox18, Cox19, Cox20, Cox4i1, Cox4i2, Cox5a, Cox5b, Cox5b-ps, Cox6a1, Cox6b1, Cox6b2, Cox6c, Cox7a1, Cox7a2l, Cox7b, Cox7c, Cox8a, Cox8b, Cox8c,
Coxfa4, Coxfa4l2, Coxfa4l3, Cp, Cpa2, Cpa3, Cpa5, Cpa6, Cpap, Cpb1, Cpd, Cpe, Cpeb1, Cpeb2, Cpeb3, Cpeb4, Cped1, Cplane1, Cplane2, Cplx1, Cplx2, Cplx3, Cplx4, Cpm, Cpn1,
Cpn2, Cpne1, Cpne2, Cpne3, Cpne4, Cpne5, Cpne6, Cpne7, Cpne8, Cpne9, Cpox, Cpped1, Cpq, Cpsf1, Cpsf2, Cpsf3, Cpsf4, Cpsf4l, Cpsf6, Cpt1a, Cpt1b, Cpt1c, Cpt2, Cptp, Cpxm1,
Cpxm2, Cpz, Cr1l, Cr2, Crabp1, Crabp2, Cracd, Cracdl, Cracr2a, Cracr2b, Cradd, Cramp1, Crat, Crb1, Crb2, Crb3, Crbn, Crcp, Crct1, Creb1, Creb3, Creb3l1, Creb3l2, Creb3l3, Creb3l4,
Creb5, Crebl2, Crebrf, Crebzf, Creg1, Creg2, Creld1, Creld2, Crem, Crh, Crhbp, Crhr1, Crhr2, Crim1, Crip1, Crip2, Crip3, Cript, Cripto, Crisp2, Crisp4, Crispld1, Crispld2, Crk, Crlf1,
Crlf2, Crlf3, Crls1, Crmp1, Crnkl1, Crocc, Crot, Crppa, Crtac1, Crtam, Crtap, Crtc1, Crtc2, Crtc3, Crxos, Cry1, Cry2, Cryaa, Cryab, Cryba1, Cryba2, Cryba4, Crybb1, Crybb2, Crybg1,
Crybg2, Crybg3, Crygb, Crygc, Crygd, Cryge, Crygf, Crygn, Cryl1, Crym, Cryz, Cryzl1, Cs, Csad, Csdc2, Csde1, Cse1l, Csf1, Csf1r, Csf2, Csf3, Csf3r, Csgalnact1, Csgalnact2, Csk,
Csmd1, Csmd2, Csmd3, Csn1s1, Csn1s2a, Csn2, Csn3, Csnk1a1, Csnk1d, Csnk1e, Csnk1g1, Csnk1g2, Csnk1g3, Csnk2a1, Csnk2a2, Csnk2a2ip, Csnk2b, Cspg4, Cspg5, Cspp1, Csrnp2, Csrnp3, Csrp1, Csrp2, Cst11

Transcription factor: Ezh2 (enhancer of zeste 2 polycomb repressive complex 2 subunit)
